Organism: Rattus norvegicus
Source: Gene Ontology annotations
Aspect: cellular component
Evidence codes: IBA biological aspect of ancestor; IDA direct assay; IEA electronic annotation; IPI physical interaction; ISO sequence orthology; ISS sequence or structural similarity; NAS non-traceable author statement

Genes annotated directly (4):
- Pfkfb3: part of, IEA; ISO
- Pfkfb1: part of, IDA PMID:7619077; ISS; IBA; ISO
- Pfkfb4: part of, IPI PMID:8805587
- Pfkfb2: part of, NAS PMID:15581487; IEA; ISO

GO term: 6-phosphofructo-2-kinase/fructose-2,6-biphosphatase complex
A homodimeric, bifunctional enzyme complex which catalyzes the synthesis and degradation of fructose 2,6-bisphosphate, and is required for both glycolysis and gluconeogenesis.
Identifier: GO:0043540
Parent terms: is a transferase complex, transferring phosphorus-containing groups; part of cytosol
